increased energy expenditure
Mus musculus, Mouse Genome Informatics, Mammalian Phenotype annotations of single-gene genotypes

increase in the number of calories used per unit time or decrease in weight gain for a given amount of food eaten

Identifier: MP:0004889
Synonyms: increased energy efficiency
Parent terms: is a abnormal energy expenditure
Child terms with annotated genes: decreased susceptibility to diet-induced obesity (154)

Genes whose perturbation gives this phenotype (79):
- Adam29 (a disintegrin and metallopeptidase domain 29): Adam29<em1Otin>/Adam29<em1Otin> PMID:38966569
- Kcnj11 (potassium inwardly rectifying channel, subfamily J, member 11): Kcnj11<tm1Sse>/Kcnj11<tm1Sse> PMID:20074528
- Adipor2 (adiponectin receptor 2): Adipor2<tm1Dgen>/Adipor2<tm1Dgen> PMID:17327425
- Lgals12 (lectin, galactose binding, soluble 12): Lgals12<tm1Ftl>/Lgals12<tm1Ftl> PMID:21969596
- Mir378a (microRNA 378a): Mir378a<tm1.1Eno>/Mir378a<tm1.1Eno> PMID:22949648
- Mboat4 (membrane bound O-acyltransferase domain containing 4): Mboat4<tm1Jagu>/Mboat4<tm1Jagu> PMID:19503064
- Slc38a10 (solute carrier family 38, member 10): Slc38a10<tm1a(EUCOMM)Wtsi>/Slc38a10<tm1a(EUCOMM)Wtsi> PMID:24652767
- Igf2bp2 (insulin-like growth factor 2 mRNA binding protein 2): Igf2bp2<tm1Mini>/Igf2bp2<tm1Mini> PMID:25863250
- Npffr2 (neuropeptide FF receptor 2): Npffr2<tm1.1Hhzg>/Npffr2<tm1.1Hhzg> PMID:30413707
- Otp (orthopedia homeobox): Otp<M1H>/Otp<+> PMID:29107289
- Mark2 (MAP/microtubule affinity regulating kinase 2): Mark2<tm1Hpw>/Mark2<tm1Hpw> PMID:17372192
- Fmo5 (flavin containing monooxygenase 5): Fmo5<tm1Eshe>/Fmo5<tm1Eshe> PMID:26049045
- Irx3 (Iroquois related homeobox 3): Irx3<tm1Hui>/Irx3<tm1Hui> PMID:24646999
- Cckbr (cholecystokinin B receptor): Cckbr<tm1Tom>/Cckbr<tm1Tom> PMID:11925470
- Alkal2 (ALK and LTK ligand 2): Alkal2<tm1Schl>/Alkal2<tm1Schl> PMID:35412887; Alkal2<tm1a(EUCOMM)Hmgu>/Alkal2<tm1a(EUCOMM)Hmgu> PMID:35412887
- Ccdc7a (coiled-coil domain containing 7A): Ccdc7a<Tg(Prnp-Sirt1)10Imai>/? PMID:24011076
- C1qtnf2 (C1q and tumor necrosis factor related protein 2): C1qtnf2<tm1Lex>/C1qtnf2<tm1Lex> PMID:31439668
- Mc4r (melanocortin 4 receptor): Mc4r<tm1.1Fbz>/Mc4r<tm1.1Fbz> PMID:21969101
- Zfp217 (zinc finger protein 217): Zfp217<em1Sjia>/Zfp217<+> PMID:34065474
- Clstn3 (calsyntenin 3): Clstn3<tm1b(EUCOMM)Hmgu>/Clstn3<tm1b(EUCOMM)Hmgu> PMID:32382066
- Tlr2 (toll-like receptor 2): Tlr2<tm1Kir>/Tlr2<tm1Kir> PMID:20407745
- Zbtb22 (zinc finger and BTB domain containing 22): Zbtb22<em1Yga>/Zbtb22<em1Yga> PMID:37154299
- Or12d17 (olfactory receptor family 12 subfamily D member 17): Or12d17<em1Cya>/Or12d17<em1Cya> PMID:35108512
- Mpzl3 (myelin protein zero-like 3): Mpzl3<tm1Tacz>/Mpzl3<tm1Tacz> PMID:23715724
- Gpat3 (glycerol-3-phosphate acyltransferase 3): Gpat3<tm1Reg>/Gpat3<tm1Reg> PMID:24714397
- Akap9 (A kinase anchor protein 9): Akap9<tm1a(KOMP)Wtsi>/Akap9<+> PMID:24652767
- Dnajc30 (DnaJ heat shock protein family (Hsp40) member C30): Dnajc30<tm1(KOMP)Vlcg>/Dnajc30<tm1(KOMP)Vlcg> PMID:30318146
- Tmem18 (transmembrane protein 18): Tmem18<tm1a(EUCOMM)Wtsi>/Tmem18<tm1a(EUCOMM)Wtsi> PMID:28811369
- Ppp1r3c (protein phosphatase 1, regulatory subunit 3C): Ppp1r3c<tm1Adpr>/Ppp1r3c<tm1Adpr>
- Acot11 (acyl-CoA thioesterase 11): Acot11<tm1Deco>/Acot11<tm1Deco> PMID:22427358
- Creb3 (cAMP responsive element binding protein 3): Creb3<Gt1Mbac>/Creb3<+> PMID:35637262
- Adipoq (adiponectin, C1Q and collagen domain containing): Adipoq<tm1Ish>/Adipoq<tm1Ish> PMID:23684624; Adipoq<tm1Pesch>/Adipoq<tm1Pesch> PMID:24531262
- Gm16364 (predicted gene 16364): Gm16364<tm1Zhaoy>/Gm16364<tm1Zhaoy> PMID:34750570
- Eprs1 (glutamyl-prolyl-tRNA synthetase 1): Eprs1<tm1.1Xen>/Eprs1<tm1.1Xen> PMID:28178239
- Dusp1 (dual specificity phosphatase 1): Dusp1<tm1Brv>/Dusp1<tm1Brv> PMID:16814733
- C1ql4 (complement component 1, q subcomponent-like 4): C1ql4<tm1Lex>/C1ql4<tm1Lex> PMID:35579659
- Npy6r (neuropeptide Y receptor Y6): Npy6r<tm1Hhzg>/Npy6r<tm1Hhzg> PMID:24411939
- Bcat2 (branched chain aminotransferase 2, mitochondrial): Bcat2<tm1.2Clyn>/Bcat2<tm1.2Clyn> PMID:17767905
- Mfsd2a (MFSD2 lysolipid transporter A, lysophospholipid): Mfsd2a<tm1Dls>/Mfsd2a<tm1Dls> PMID:23209793
- Ccdc198 (coiled-coil domain containing 198): Ccdc198<em1(IMPC)Ccpcz>/Ccdc198<em1(IMPC)Ccpcz> PMID:37248239
- Nr1h4 (nuclear receptor subfamily 1, group H, member 4): Nr1h4<tm1.1Mbj>/Nr1h4<tm1.1Mbj> PMID:23700488
- Gt(ROSA)26Sor (gene trap ROSA 26, Philippe Soriano): Gt(ROSA)26Sor<tm1.1(CAG-Fto)Rdc>/Gt(ROSA)26Sor<tm1.1(CAG-Fto)Rdc> PMID:21076408
- seb (seborrheic dermatitis): seb/seb PMID:7830374
- Nr2c2 (nuclear receptor subfamily 2, group C, member 2): Nr2c2<tm1Amj>/Nr2c2<tm1Amj> PMID:20864514
- Abhd6 (abhydrolase domain containing 6): Abhd6<tm1a(EUCOMM)Hmgu>/Abhd6<tm1a(EUCOMM)Hmgu> PMID:26997277
- Ccdc92 (coiled-coil domain containing 92): Ccdc92<tm1a(KOMP)Mbp>/Ccdc92<tm1a(KOMP)Mbp> PMID:36594018
- Adgra1 (adhesion G protein-coupled receptor A1): Adgra1<tm1.1Zgwg>/Adgra1<tm1.1Zgwg> PMID:33824276
- Lclat1 (lysocardiolipin acyltransferase 1): Lclat1<tm1Yugs>/Lclat1<tm1Yugs> PMID:20674860
- Maf1 (MAF1 homolog, negative regulator of RNA polymerase III): Maf1<tm1.1Lnh>/Maf1<tm1.1Lnh> PMID:25934505
- Gip (gastric inhibitory polypeptide): Gip<tm1Nina>/Gip<tm1Nina> PMID:31977316
- Adig (adipogenin): Adig<tm1.1(KOMP)Vlcg>/Adig<tm1.1(KOMP)Vlcg> PMID:33691105
- Fto (FTO alpha-ketoglutarate dependent dioxygenase): Fto<tm1Urt>/Fto<tm1Urt> PMID:19234441
- Ncoa3 (nuclear receptor coactivator 3): Ncoa3<tm1Jxu>/Ncoa3<tm1Jxu> PMID:18957541
- Ptpn11 (protein tyrosine phosphatase, non-receptor type 11): Ptpn11<tm1.1Ics>/Ptpn11<+> PMID:25288766
- Epm2a (epilepsy, progressive myoclonic epilepsy, type 2 gene alpha): Epm2a<tm1Kzy>/Epm2a<tm1Kzy> PMID:21493628
- Gpsm1 (G-protein signalling modulator 1 (AGS3-like, C. elegans)): Gpsm1<tm1.1Lajb>/Gpsm1<tm1.1Lajb> PMID:18450958
- Crtc3 (CREB regulated transcription coactivator 3): Crtc3<tm1Mmy>/Crtc3<tm1Mmy> PMID:21164481
- Rad18 (RAD18 E3 ubiquitin protein ligase): Rad18<tm1a(EUCOMM)Wtsi>/Rad18<tm1a(EUCOMM)Wtsi> PMID:24652767
- Cidec (cell death-inducing DFFA-like effector c): Cidec<tm1Maka>/Cidec<tm1Maka> PMID:18654663
- Abcg1 (ATP binding cassette subfamily G member 1): Abcg1<tm1Asch>/Abcg1<tm1Asch> PMID:17194745
- Nsun2 (NOL1/NOP2/Sun domain family member 2): Nsun2<tm1a(EUCOMM)Wtsi>/Nsun2<tm1a(EUCOMM)Wtsi> PMID:24652767
- Htr2c (5-hydroxytryptamine (serotonin) receptor 2C): Htr2c<tm1.1Eme>/Y PMID:20394819
- Mark3 (MAP/microtubule affinity regulating kinase 3): Mark3<tm1Hpw>/Mark3<tm1Hpw> PMID:20733003
- Scn4a (sodium channel, voltage-gated, type IV, alpha): Scn4a<m1Aaa>/Scn4a<+> PMID:25348630
- Acot13 (acyl-CoA thioesterase 13): Acot13<tm1Deco>/Acot13<tm1Deco> PMID:24072708
- Agtr2 (angiotensin II receptor, type 2): Agtr2<tm1Tin>/Y PMID:15793237
- Ncor1 (nuclear receptor co-repressor 1): Ncor1<tm1.1Anh>/Ncor1<tm1.1Anh> PMID:21239618
- Arv1 (ARV1 homolog, fatty acid homeostasis modulator): Arv1<tm1.2Geno>/Arv1<tm1.2Geno> PMID:29491146
- Pitx3 (paired-like homeodomain transcription factor 3): Pitx3<eyl>/Pitx3<eyl> PMID:20033184
- Ccny (cyclin Y): Ccny<tm1.1Smoc>/Ccny<tm1.1Smoc> PMID:26161966
- Mark4 (MAP/microtubule affinity regulating kinase 4): Mark4<Gt(XG191)Byg>/Mark4<Gt(XG191)Byg> PMID:22992738
- Plin3 (perilipin 3): Plin3<tm1.1Jbki>/Plin3<tm1.1Jbki> PMID:29440067
- Slc13a5 (solute carrier family 13 (sodium-dependent citrate transporter), member 5): Slc13a5<tm1.2Helf>/Slc13a5<tm1.2Helf> PMID:21803289
- Prkar2b (protein kinase, cAMP dependent regulatory, type II beta): Prkar2b<tm3Gsm>/Prkar2b<tm3Gsm> PMID:23569242
- Acer1 (alkaline ceramidase 1): Acer1<tm1a(EUCOMM)Wtsi>/Acer1<tm1a(EUCOMM)Wtsi> PMID:27126290
- Cers6 (ceramide synthase 6): Cers6<tm1.1Arte>/Cers6<tm1.1Arte> PMID:25295788
- Tafa1 (TAFA chemokine like family member 1): Tafa1<tm1(KOMP)Vlcg>/Tafa1<tm1(KOMP)Vlcg> PMID:31689372
- Ins2 (insulin II): Ins2<Akita>/Ins2<+> PMID:35108512; Ins2<Akita>/? PMID:17911348
- Pnrc2 (proline-rich nuclear receptor coactivator 2): Pnrc2<tm1Shch>/Pnrc2<tm1Shch> PMID:17971453

Further genes annotated to more specific terms (111):
- Ahnak (AHNAK nucleoprotein)
- Prcp (prolylcarboxypeptidase (angiotensinase C))
- Lncenc1 (long non-coding RNA, embryonic stem cells expressed 1)
- Lyplal1 (lysophospholipase-like 1)
- Mapk8 (mitogen-activated protein kinase 8)
- Mogat2 (monoacylglycerol O-acyltransferase 2)
- Impact (impact, RWD domain protein)
- Saa3 (serum amyloid A 3)
- Gcgr (glucagon receptor)
- Noct (nocturnin)
- Rcan2 (regulator of calcineurin 2)
- Esrra (estrogen related receptor, alpha)
- Fabp5 (fatty acid binding protein 5, epidermal)
- Vcp (valosin containing protein)
- Rmi1 (RecQ mediated genome instability 1)
- Mchr1 (melanin-concentrating hormone receptor 1)
- Chchd4 (coiled-coil-helix-coiled-coil-helix domain containing 4)
- Slc25a25 (solute carrier family 25 (mitochondrial carrier, phosphate carrier), member 25)
- G0s2 (G0/G1 switch gene 2)
- Trpc4ap (transient receptor potential cation channel, subfamily C, member 4 associated protein)
- C1qtnf1 (C1q and tumor necrosis factor related protein 1)
- Pparg (peroxisome proliferator activated receptor gamma)
- Abhd11 (abhydrolase domain containing 11)
- Pde10a (phosphodiesterase 10A)
- Gpr21 (G protein-coupled receptor 21)
- Lnpep (leucyl/cystinyl aminopeptidase)
- Trim72 (tripartite motif-containing 72)
- Slurp1 (secreted Ly6/Plaur domain containing 1)
- Smim20 (small integral membrane protein 20)
- Ranbp2 (RAN binding protein 2)
- Tmem126b (transmembrane protein 126B)
- Hadh (hydroxyacyl-Coenzyme A dehydrogenase)
- Cnot3 (CCR4-NOT transcription complex, subunit 3)
- Xaf1 (XIAP associated factor 1)
- Ucp1 (uncoupling protein 1 (mitochondrial, proton carrier))
- Pnlip (pancreatic lipase)
- Crbn (cereblon)
- Gatm (glycine amidinotransferase (L-arginine:glycine amidinotransferase))
- Cnpy2 (canopy FGF signaling regulator 2)
- Slc27a5 (solute carrier family 27 (fatty acid transporter), member 5)
- Col1a1 (collagen, type I, alpha 1)
- Crebbp (CREB binding protein)
- Cacna1g (calcium channel, voltage-dependent, T type, alpha 1G subunit)
- Gdf3 (growth differentiation factor 3)
- Plaat3 (phospholipase A and acyltransferase 3)
- Tchp (trichoplein, keratin filament binding)
- Aebp1 (AE binding protein 1)
- Lrp6 (low density lipoprotein receptor-related protein 6)
- Rock2 (Rho-associated coiled-coil containing protein kinase 2)
- Camkk2 (calcium/calmodulin-dependent protein kinase kinase 2, beta)
- Ppp1r3g (protein phosphatase 1, regulatory subunit 3G)
- Plin2 (perilipin 2)
- Lipe (lipase E, hormone sensitive type)
- Col5a3 (collagen, type V, alpha 3)
- Rln3 (relaxin 3)
- Ptpn1 (protein tyrosine phosphatase, non-receptor type 1)
- Lrp3 (low density lipoprotein receptor-related protein 3)
- Mirc54
- Prkab1 (protein kinase, AMP-activated, beta 1 non-catalytic subunit)
- Nmur2 (neuromedin U receptor 2)
- Inpp5k (inositol polyphosphate 5-phosphatase K)
- Trpv1 (transient receptor potential cation channel, subfamily V, member 1)
- Cyth3 (cytohesin 3)
- Sik3 (SIK family kinase 3)
- Ahsg (alpha-2-HS-glycoprotein)
- Lrrc8c (leucine rich repeat containing 8 family, member C)
- Npc1l1 (NPC1 like intracellular cholesterol transporter 1)
- Itprid2 (ITPR interacting domain containing 2)
- Samd4 (sterile alpha motif domain containing 4)
- Snord116 (small nucleolar RNA, C/D box 116 cluster)
- Foxs1 (forkhead box S1)
- Robo4 (roundabout guidance receptor 4)
- Kmt2d (lysine (K)-specific methyltransferase 2D)
- Apol6 (apolipoprotein L 6)
- Sra1 (steroid receptor RNA activator 1)
- Akt2 (Akt serine/threonine kinase 2)
- Arhgef11 (Rho guanine nucleotide exchange factor 11)
- Cnr1 (cannabinoid receptor 1)
- Gpr50 (G-protein-coupled receptor 50)
- Bmal1 (basic helix-loop-helix ARNT like 1)
- Slc25a24 (solute carrier family 25 (mitochondrial carrier, phosphate carrier), member 24)
- Scd1 (stearoyl-Coenzyme A desaturase 1)
- Plin1 (perilipin 1)
- Fabp2 (fatty acid binding protein 2, intestinal)
- Sertad2 (SERTA domain containing 2)
- Tbc1d1 (TBC1 domain family, member 1)
- Cnot6l (CCR4-NOT transcription complex, subunit 6-like)
- Adcy3 (adenylate cyclase 3)
- Cav1 (caveolin 1, caveolae protein)
- Ghsr (growth hormone secretagogue receptor)
- Mapk13 (mitogen-activated protein kinase 13)
- Dgat1 (diacylglycerol O-acyltransferase 1)
- Inppl1 (inositol polyphosphate phosphatase-like 1)
- Hmga2 (high mobility group AT-hook 2)
- Traj18 (T cell receptor alpha joining 18)
- Mtm1 (X-linked myotubular myopathy gene 1)
- Cbl (Cbl proto-oncogene)
- Sgms2 (sphingomyelin synthase 2)
- Sdc3 (syndecan 3)
- Fbn1 (fibrillin 1)
- Kcna3 (potassium voltage-gated channel, shaker-related subfamily, member 3)
- Akt1 (Akt serine/threonine kinase 1)
- Cacna1b (calcium channel, voltage-dependent, N type, alpha 1B subunit)
- Arid5b (AT-rich interaction domain 5B)
- Galp (galanin-like peptide)
- Tnf (tumor necrosis factor)
- Ppargc1a (peroxisome proliferative activated receptor, gamma, coactivator 1 alpha)
- Hspa12a (heat shock protein family A (Hsp70) member 12A)
- Pask (PAS domain containing serine/threonine kinase)
- Or4m1 (olfactory receptor family 4 subfamily M member 1)
- Socs3 (suppressor of cytokine signaling 3)
